Organism: Homo sapiens
Source: Enrichr library Jensen COMPARTMENTS
Set type: proteins located in a subcellular compartment
Resource: http://compartments.jensenlab.org/

Genes (62):
AKT1, AMOT, ARHGAP1, ARHGAP12, ARHGAP17, ARHGAP25, ARHGAP33, ARHGAP35, ARHGDIA, ARHGEF1, ARPC2, ATP7A, CD300LF, CDC42, CDC42EP1, CDC42EP2, CDC42EP5, DEF6, DYRK1A, FMN1, FMNL1, GFM1, GP6, IQGAP1, KIF3A,
MAP2K1, MAP3K10, MAP3K11, MAP3K13, MAP3K9, MAPK3, MAPK8, MCF2, NCK1, NEDD9, NFATC2, NRG2, NRP1, PAK1, PATJ, PLEK, RAB40AL, RACGAP1, RALA, RALGPS2, RHOA, RHOC, RHOG, SCD, SEPTIN6,
SEPTIN7, SLIT2, SLIT3, SRC, SWAP70, TIAM1, TNK2, VAV1, VAV2, WAS, WASL, WIPF1

Gene list: Cdc42 GTPase complex
